oxaloacetate(2-) transmembrane transport
Danio rerio, Gene Ontology annotations

The directed movement of oxaloacetate(2-) across a membrane.

Identifier: GO:1902356
Parent terms: is a oxaloacetate transport; is a carboxylic acid transmembrane transport
Aspect: biological process
Evidence codes: IEA electronic annotation

Genes annotated directly (1):
- slc25a10a (solute carrier family 25 member 10a): involved in, IEA
